# alae variant WBPhenotype:0000202

Organism: Caenorhabditis elegans
Source: WormEnrichr library Phenotypes WormBase 2018
Set type: genes associated with a phenotype

Genes (19):
cki-1, adn-2, hbl-1, dcr-1, ain-2, alg-1, tat-1, lin-41, apl-1, lin-42, pash-1, acn-1, sma-4, qua-1, tim-1, kin-20, rack-1, pnk-4, cut-4
